GO term: dibasic protein processing
Species: Sus scrofa
Database: Gene Ontology annotations
Description: Any protein processing achieved by the cleavage of a peptide bond after two basic amino acids within a protein.
Identifier: GO:0090472
Parent terms: is a protein processing
Aspect: biological process
Evidence codes: IEA electronic annotation

Genes annotated directly (1):
- FURIN (furin, paired basic amino acid cleaving enzyme): involved in, IEA
